# MutSalpha complex binding

Organism: Homo sapiens
Source: Harmonizome dataset GO Molecular Function Annotations 2025
Set type: molecular function
Association: gene-molecular function associations from curated gene annotations
Measurement: association by literature curation

Interacting selectively and non-covalently with the mismatch repair complex MutSalpha. (Gene Ontology, GO_0032407)

Genes (7):
- PMS2 (PMS1 homolog 2, mismatch repair system component)
- SERPINA2 (serpin family A member 2 (gene/pseudogene))
- MLH1 (mutL homolog 1)
- TREX1 (three prime repair exonuclease 1)
- MCM8 (minichromosome maintenance 8 homologous recombination repair factor)
- MUTYH (mutY DNA glycosylase)
- MCM9 (minichromosome maintenance 9 homologous recombination repair factor)

Link: http://amigo.geneontology.org/amigo/term/GO:0032407
